# autosomal recessive osteopetrosis 1

Organism: Homo sapiens
Source: Rat Genome Database disease ontology annotations
Evidence codes: EXP inferred from experiment; IAGP association of genotype and phenotype; ISS sequence or structural similarity

An osteopetrosis characterized by autosomal recessive inheritance that has material basis in homozygous or compound heterozygous mutation in the TCIRG1 gene on chromosome 11q13.2.

Genes annotated directly (3):
- TCIRG1 (T cell immune regulator 1, ATPase H+ transporting V0 subunit a3): EXP from CTD; IAGP from ClinVar; IAGP from OMIM; 17 more
- CCDC154 (coiled-coil domain containing 154): ISS from MouseDO
- PLEKHM1 (pleckstrin homology and RUN domain containing M1): IAGP from ClinVar PMID:35342016

Identifier: DOID:0110942
Synonyms: Albers-Schonberg Disease, Autosomal Recessive; infantile malignant osteopetrosis 1; Marble Bones, Autosomal Recessive; OPTB1; TCIRG1-RELATED CONDITION; TCIRG1-RELATED DISORDERS
Parent terms: is a autosomal recessive disease; is a osteopetrosis
